Organism: Mus musculus
Source: miEAA, NPInter mature

microRNAs (5):
- mmu-miR-1931
- mmu-miR-1955-5p
- mmu-miR-1967
- mmu-miR-298-5p
- mmu-miR-667-3p

microRNA set: N6amt1
